Organism: Rattus norvegicus
Source: miEAA, GO Annotations indirect mature

microRNAs (6):
- rno-miR-146b-5p
- rno-miR-101a-3p
- rno-miR-135a-5p
- rno-miR-146a-5p
- rno-miR-200a-3p
- rno-miR-30c-1-3p

microRNA set: regulation of cell differentiation (GO:0045595)
